mitochondrial gene expression
Nakaseomyces glabratus CBS 138, Gene Ontology annotations

The process of transcribing and translating the mitochondrial genome (mtDNA) to produce at least a subset of oxidative phosphorylation (OXPHOS) proteins, 2 rRNAs, and mitochondrial tRNAs, which are critical for ATP production. Protein maturation is included when required to form an active form of a product from an inactive precursor form.

Identifier: GO:0140053
Parent terms: is a gene expression
Child terms with annotated genes: mitochondrial RNA processing (2); mitochondrial transcription (1); mitochondrial translation (32)
Aspect: biological process
Evidence codes: IEA electronic annotation

Genes annotated directly (1):
- CAGL0J01199g: acts upstream of or within, IEA

Further genes annotated to more specific terms (35):
- ACO2 (aconitate hydratase ACO2)
- CAGL0E00715g
- CAGL0E03520g
- CAGL0G01881g
- CAGL0I09548g
- CAGL0K06391g
- CAGL0K12628g
- CCA1 (tRNA adenylyltransferase)
- LSU
- SSU
- SUV3 (ATP-dependent RNA helicase SUV3)
- tA(UGC)6mt
- tC(GCA)4mt
- tD(GUC)10mt
- tE(UUC)10mt
- tF(GAA)7mt
- tG(UCC)3mt
- tH(GUG)7mt
- tI(GAU)1mt
- tK(UUU)4mt
- tL(UAA)4mt
- tM(CAU)8mt
- tM(CAU)9mt
- tN(GUU)10mt
- tP(UGG)8mt
- tQ(UUG)7mt
- tR(UCU)10mt
- tS(GCU)4mt
- tS(UGA)3mt
- tT(UAG)1mt
- tT(UGU)4mt
- tV(UAC)3mt
- tW(UCA)1mt
- tY(GUA)7mt
- VAR1
